ZNF808 (zinc finger protein 808)
Homo sapiens, ChEA3 tissue library, lymphatic

Content: genes co-expressed with the factor in samples of this tissue

Co-expressed genes (300):
ZNF701, ZNF816, RBM12B, DLEU1, ZNF557, NPAP1, MCPH1, ZNF708, CTD-2311M21.2, HYCC2, LRRC74B, SMG1P7, TMEM161B, RBM14-RBM4, RP11-10O17.1, ARK2N, GPR37L1, ZNF773, NSUN3, RP11-124L9.2, LRIG2, NUTM2B, ANKRD36C, ZNF765, APOBEC3F,
GANC, GLIPR1L2, RP11-33B1.1, ZNF79, TTC5, ZNF724, PUS7L, METTL21EP, LRP2BP, TPTE2P6, NUTM2D, LCOR, RP11-98J23.1, ZNF573, MOCS3, ZNF43, ZNF383, ATP10B, ZNF776, MCM9, INO80D, DNASE1, PIGL, LONP2, ZNF611,
ZNF445, ZNF141, TAC4, HCG4P7, AGO3, ZNF583, SPDYE5, ALG11, ZNF845, FBXL13, LRRC37A4P, FAM216A, EDRF1, SLC44A3-AS1, ZNF460, TIMM23B, METTL16, DTX2P1, PDP2, PLEKHM3, RP11-169L17.3, SLC25A34, WDPCP, SMG1P1, ZC3H12B,
PGBD4, TAF1A, CYB5R5, ATP9B, GPATCH2L, ZNF626, RP11-345P4.6, LRRC37A17P, AKAP13, STX17, RP11-153M7.3, DIS3L2, LNPEP, ZNF525, MDS2, ZNF286B, ZIK1, CCDC32, ZNF345, GTF2IP7, AC156455.2, DDX25, RP11-646I6.3, LLPH, C8orf34,
GJA9, FNBP1P1, LCORL, CEP152, GAN, GDAP2, SMG1P5, ZNF417, CH17-472G23.4, TSPAN19, NANOS1, SMG1, ZNF493, CEP41, TTN, MTAP, ANGEL2, MACC1, SMG1P2, ZNF620, RP5-1021I20.4, GYG2P1, ZNF66, TAS2R43, RBM15,
ZC3H10, TRNT1, DFFB, DENND4A, ZNF484, KRT8P33, SPDYE1, SLX4, ZNF527, CCDC127, MTERF1, AP5M1, RP11-484L7.1, SHISAL2A, CICP14, USP3, PA2G4P4, ZNF551, UBOX5, BCRP2, HLA-L, MTO1, DMAC2L, VPS13B, KIAA2012,
CTC-559E9.6, SCN9A, ZNF28, ZNF429, RP11-111M22.2, GUSBP2, NCBP3, CCDC148, RP11-1023L17.1, AL078584.1, STK4, PCBD2, OSGEPL1, ERV3-1, GLUD1P3, EYS, ERVW-1, RP11-834C11.7, RAB3IP, LINC01347, RRN3P2, TCTN2, ZNF169, FAM178B, PHC3,
ZNF100, LRRC37B, ZNF891, UTY, ZNF813, NAA35, PRKAB1, DISC1, DET1, DCLRE1C, GGNBP1, IL17RA, C4orf36, FTO, GTF2IP12, NUTM2A, CTD-3006G17.2, ALG10B, CHST12, THAP6, ZNF33B, UBE2Q2P2, CDC20B, ZNF519, MORC3,
RP11-1305N21.3, CCDC200, HMBOX1, GUSBP1, ZNF675, IL9RP3, KCNG1, PFN1P2, DDX6, XKR9, ZBTB44, ZNF200, PRR4, ZBTB35, AP000347.2, ANKRD44, ULK4, LRRC37A, RP11-820K3.3, ASXL2, ARAP2, PEAK3, ZC3H6, FAM168A, ESR2,
ZNF529, TRIM17, ZNF586, DYRK2, PXMP4, NBPF12, FAM227B, RAD54L2, AP4S1, FBXO24, ZNF549, RP11-252A24.2, TET3, DPY19L2P2, SHPRH, LRRC37A16P, RRN3P3, MRPS31P5, ZNF544, ZNF304, SETX, NUTM2E, SPDYE3, PARP4, CREB1,
RP11-390M11.1, TMF1, ANKRD36, ATF7IP, GTF3C2, ZNF605, SUMO4, GVINP1, ZNF705A, ZNF736, ZNF785, GS1-114I9.3, HOATZ, METTL15, CENPUP2, AC129778.2, INPP5B, SLX1B, ZNF670-ZNF695, TULP4, SHQ1, RGPD8, SMAD2, ACTG1P10, ZNF566,
SMG1P4, NPIPB9, FAR2P1, RP11-848P1.9, AC105339.1, ZNF490, LIN54, USF3, P2RX7, NCMAP, RP11-34P1.1, FBXL18, TAS2R13, SPDYE2, PIK3CG, BIRC6, RP11-58E21.1, POLR1HASP, RAD51L3-RFFL, ZFY, WHAMMP3, TTC34, FAM231D, DOCK11, RP11-737O24.3
